microRNA set: Arginine biosynthesis
Species: Homo sapiens
Database: miEAA, KEGG mature

microRNAs (303):
hsa-let-7a-5p, hsa-let-7e-5p, hsa-let-7f-5p, hsa-miR-1-3p, hsa-miR-101-3p, hsa-miR-106a-5p, hsa-miR-106b-5p, hsa-miR-1184, hsa-miR-1200, hsa-miR-122-5p, hsa-miR-1226-3p, hsa-miR-122b-5p, hsa-miR-1255a, hsa-miR-1255b-5p, hsa-miR-1257, hsa-miR-125a-3p, hsa-miR-126-5p, hsa-miR-1271-5p, hsa-miR-1273h-3p, hsa-miR-1273h-5p, hsa-miR-1283, hsa-miR-129-5p, hsa-miR-1298-3p, hsa-miR-1301-3p, hsa-miR-1303,
hsa-miR-1324, hsa-miR-142-3p, hsa-miR-143-3p, hsa-miR-144-3p, hsa-miR-146a-5p, hsa-miR-146b-3p, hsa-miR-147a, hsa-miR-149-3p, hsa-miR-149-5p, hsa-miR-155-5p, hsa-miR-16-1-3p, hsa-miR-16-5p, hsa-miR-17-3p, hsa-miR-17-5p, hsa-miR-181a-5p, hsa-miR-181b-2-3p, hsa-miR-181b-3p, hsa-miR-181b-5p, hsa-miR-181c-5p, hsa-miR-181d-5p, hsa-miR-1827, hsa-miR-183-5p, hsa-miR-185-5p, hsa-miR-186-5p, hsa-miR-187-5p,
hsa-miR-18a-3p, hsa-miR-1909-5p, hsa-miR-1910-3p, hsa-miR-1913, hsa-miR-1915-3p, hsa-miR-193b-3p, hsa-miR-196a-5p, hsa-miR-200a-5p, hsa-miR-200b-3p, hsa-miR-200b-5p, hsa-miR-200c-3p, hsa-miR-204-3p, hsa-miR-205-5p, hsa-miR-20a-5p, hsa-miR-20b-5p, hsa-miR-212-5p, hsa-miR-216a-5p, hsa-miR-224-3p, hsa-miR-2276-5p, hsa-miR-23a-3p, hsa-miR-24-3p, hsa-miR-25-3p, hsa-miR-26a-5p, hsa-miR-26b-5p, hsa-miR-27a-3p,
hsa-miR-296-3p, hsa-miR-298, hsa-miR-29a-3p, hsa-miR-302a-5p, hsa-miR-30a-5p, hsa-miR-30b-3p, hsa-miR-30c-1-3p, hsa-miR-30c-2-3p, hsa-miR-3121-3p, hsa-miR-3152-3p, hsa-miR-3161, hsa-miR-3173-5p, hsa-miR-3179, hsa-miR-3185, hsa-miR-3189-3p, hsa-miR-3190-3p, hsa-miR-3190-5p, hsa-miR-3192-5p, hsa-miR-3198, hsa-miR-320a-3p, hsa-miR-320b, hsa-miR-324-3p, hsa-miR-324-5p, hsa-miR-329-3p, hsa-miR-335-3p,
hsa-miR-335-5p, hsa-miR-342-3p, hsa-miR-3606-3p, hsa-miR-3609, hsa-miR-3612, hsa-miR-362-3p, hsa-miR-3622a-5p, hsa-miR-3646, hsa-miR-3678-3p, hsa-miR-3680-5p, hsa-miR-3689a-3p, hsa-miR-3689b-3p, hsa-miR-3689c, hsa-miR-383-5p, hsa-miR-3911, hsa-miR-3926, hsa-miR-3929, hsa-miR-3941, hsa-miR-423-5p, hsa-miR-4255, hsa-miR-4269, hsa-miR-4271, hsa-miR-429, hsa-miR-4309, hsa-miR-4314,
hsa-miR-4323, hsa-miR-4324, hsa-miR-4418, hsa-miR-4420, hsa-miR-4424, hsa-miR-4425, hsa-miR-4433a-3p, hsa-miR-4446-5p, hsa-miR-4448, hsa-miR-4477a, hsa-miR-4478, hsa-miR-4481, hsa-miR-450b-3p, hsa-miR-4511, hsa-miR-452-5p, hsa-miR-4534, hsa-miR-455-3p, hsa-miR-4646-5p, hsa-miR-4649-3p, hsa-miR-4653-3p, hsa-miR-4654, hsa-miR-4660, hsa-miR-4676-3p, hsa-miR-4682, hsa-miR-4683,
hsa-miR-4688, hsa-miR-4694-3p, hsa-miR-4694-5p, hsa-miR-4708-5p, hsa-miR-4709-3p, hsa-miR-4710, hsa-miR-4716-3p, hsa-miR-4722-5p, hsa-miR-4725-3p, hsa-miR-4727-5p, hsa-miR-4728-5p, hsa-miR-4738-3p, hsa-miR-4738-5p, hsa-miR-4745-5p, hsa-miR-4755-5p, hsa-miR-4762-3p, hsa-miR-4768-3p, hsa-miR-4769-5p, hsa-miR-4770, hsa-miR-4772-5p, hsa-miR-4778-5p, hsa-miR-4783-3p, hsa-miR-4790-3p, hsa-miR-4796-3p, hsa-miR-483-3p,
hsa-miR-484, hsa-miR-485-5p, hsa-miR-495-5p, hsa-miR-496, hsa-miR-5001-3p, hsa-miR-5003-5p, hsa-miR-5006-3p, hsa-miR-504-3p, hsa-miR-5047, hsa-miR-5089-5p, hsa-miR-509-3-5p, hsa-miR-509-5p, hsa-miR-5093, hsa-miR-513a-3p, hsa-miR-513c-3p, hsa-miR-5187-5p, hsa-miR-519d-3p, hsa-miR-522-3p, hsa-miR-526b-3p, hsa-miR-532-3p, hsa-miR-543, hsa-miR-544b, hsa-miR-548a-3p, hsa-miR-548ah-5p, hsa-miR-548ar-3p,
hsa-miR-548av-5p, hsa-miR-548az-3p, hsa-miR-548c-3p, hsa-miR-548e-3p, hsa-miR-548f-3p, hsa-miR-548k, hsa-miR-548l, hsa-miR-548s, hsa-miR-549a-3p, hsa-miR-5582-3p, hsa-miR-5680, hsa-miR-571, hsa-miR-574-5p, hsa-miR-580-3p, hsa-miR-603, hsa-miR-606, hsa-miR-6079, hsa-miR-6088, hsa-miR-609, hsa-miR-615-3p, hsa-miR-625-5p, hsa-miR-630, hsa-miR-642a-5p, hsa-miR-644a, hsa-miR-650,
hsa-miR-6508-5p, hsa-miR-6511a-5p, hsa-miR-6512-3p, hsa-miR-6513-5p, hsa-miR-6514-5p, hsa-miR-6516-5p, hsa-miR-653-3p, hsa-miR-653-5p, hsa-miR-665, hsa-miR-671-5p, hsa-miR-6715b-5p, hsa-miR-6720-5p, hsa-miR-6728-5p, hsa-miR-6731-5p, hsa-miR-6738-3p, hsa-miR-6740-5p, hsa-miR-6741-3p, hsa-miR-6743-5p, hsa-miR-6744-5p, hsa-miR-6762-3p, hsa-miR-6764-5p, hsa-miR-6768-5p, hsa-miR-6771-3p, hsa-miR-6772-3p, hsa-miR-6779-5p,
hsa-miR-6780a-5p, hsa-miR-6780b-5p, hsa-miR-6785-5p, hsa-miR-6788-5p, hsa-miR-6794-5p, hsa-miR-6799-3p, hsa-miR-6799-5p, hsa-miR-6808-5p, hsa-miR-6828-5p, hsa-miR-6833-5p, hsa-miR-6845-3p, hsa-miR-6849-3p, hsa-miR-6864-5p, hsa-miR-6866-5p, hsa-miR-6867-5p, hsa-miR-6878-5p, hsa-miR-6883-5p, hsa-miR-6884-5p, hsa-miR-6890-3p, hsa-miR-6892-3p, hsa-miR-6893-5p, hsa-miR-7-5p, hsa-miR-7106-3p, hsa-miR-7106-5p, hsa-miR-7110-3p,
hsa-miR-7151-5p, hsa-miR-7154-5p, hsa-miR-7160-5p, hsa-miR-744-3p, hsa-miR-7515, hsa-miR-769-3p, hsa-miR-769-5p, hsa-miR-7855-5p, hsa-miR-7976, hsa-miR-8054, hsa-miR-8055, hsa-miR-8060, hsa-miR-8067, hsa-miR-8082, hsa-miR-8085, hsa-miR-8485, hsa-miR-877-3p, hsa-miR-877-5p, hsa-miR-885-5p, hsa-miR-892c-3p, hsa-miR-92a-1-5p, hsa-miR-92a-3p, hsa-miR-93-3p, hsa-miR-93-5p, hsa-miR-937-3p,
hsa-miR-940, hsa-miR-96-5p, hsa-miR-99a-5p
